GO term: nucleolus organization
Species: Aspergillus nidulans FGSC A4
Database: Gene Ontology annotations
Description: A process that is carried out at the cellular level which results in the assembly, arrangement of constituent parts, or disassembly of the nucleolus.
Identifier: GO:0007000
Synonyms: nucleolus organisation
Parent terms: is a nucleus organization
Child terms with annotated genes: nucleolar chromatin organization (12)
Aspect: biological process
Evidence codes: IBA biological aspect of ancestor

Genes annotated directly (1):
- arp6 (actin-related protein arp6): involved in, IBA

Further genes annotated to more specific terms (12):
adaB AN11873 AN1226 AN7461 ANIA_00253 ANIA_02973 ANIA_03451 ANIA_05871 ANIA_09116 cdcA esa1 hdaA
